CORVET complex
Homo sapiens, Gene Ontology annotations

A multimeric protein complex that acts as an endosomal tethering complex (CORVET = class C core vacuole/endosome tethering) by cooperating with Rab GTPases to capture endosomal vesicles and trap them prior to the action of SNAREs; the complex is involved in endo-lysosomal biogenesis and required for transport between endosome and vacuole. The Saccharomyces cerevisiae complex contains Vps8p, Vps3p, Pep5p, Vps16p, Pep3p, and Vps33p.

Identifier: GO:0033263
Parent terms: is a vesicle tethering complex; part of endosome
Aspect: cellular component
Evidence codes: IBA biological aspect of ancestor; IEA electronic annotation; NAS non-traceable author statement

Genes annotated directly (7):
- TGFBRAP1 (transforming growth factor beta receptor associated protein 1): part of, NAS PMID:31092635; IBA; IEA
- VPS11 (VPS11 core subunit of CORVET and HOPS complexes): part of, NAS PMID:31092635
- VPS16 (VPS16 core subunit of CORVET and HOPS complexes): part of, NAS PMID:31092635
- VPS18 (VPS18 core subunit of CORVET and HOPS complexes): part of, NAS PMID:31092635; IEA
- VPS33A (VPS33A core subunit of CORVET and HOPS complexes): part of, NAS PMID:31092635; IBA; IEA
- VPS33B (VPS33B late endosome and lysosome associated): part of, IBA
- VPS8 (VPS8 subunit of CORVET complex): part of, NAS PMID:31092635; IBA; IEA
